# cytoplasmic vesicle lumen (GO:0060205)

Organism: Homo sapiens
Source: miEAA, GO Annotations indirect mature

microRNAs (1):
hsa-miR-21-5p
